innervation (GO:0060384)
Homo sapiens, miEAA, GO Annotations indirect mature

microRNAs (36):
hsa-let-7d-5p, hsa-miR-1207-5p, hsa-miR-124-3p, hsa-miR-128-3p, hsa-miR-1295b-3p, hsa-miR-1910-3p, hsa-miR-193b-3p, hsa-miR-218-5p, hsa-miR-2682-5p, hsa-miR-26b-5p, hsa-miR-30b-5p, hsa-miR-3136-5p, hsa-miR-3147, hsa-miR-339-5p, hsa-miR-34b-5p, hsa-miR-3918, hsa-miR-4425, hsa-miR-4439, hsa-miR-449c-5p, hsa-miR-4635, hsa-miR-4668-5p, hsa-miR-4681, hsa-miR-4763-3p, hsa-miR-516a-3p, hsa-miR-5582-3p,
hsa-miR-5585-3p, hsa-miR-561-3p, hsa-miR-605-5p, hsa-miR-6132, hsa-miR-6511a-5p, hsa-miR-6808-5p, hsa-miR-6836-5p, hsa-miR-6893-5p, hsa-miR-6895-5p, hsa-miR-940, hsa-miR-943
